Organism: Drosophila melanogaster
Source: Alliance of Genome Resources disease annotations
Evidence codes: IEA electronic annotation

Associated genes (6):
- ort (ora transientless): implicated via orthology, IEA based on GLRA1 (Hsa)
- alka (alkaliphile): implicated via orthology, IEA based on GLRA1 (Hsa)
- GluClalpha (Glutamate-gated chloride channel subunit alpha): implicated via orthology, IEA based on GLRA1 (Hsa)
- pHCl-1 (pH-sensitive chloride channel 1): implicated via orthology, IEA based on GLRA1 (Hsa)
- HisCl1 (Histamine-gated chloride channel subunit 1): implicated via orthology, IEA based on GLRA1 (Hsa)
- CG6927 (uncharacterized protein): implicated via orthology, IEA based on GLRA1 (Hsa)

Disease: REM sleep behavior disorder
A sleep disorder that involves abnormal behavior including the acting out of violent or dramatic dreams during the sleep phase with rapid eye movement.
Identifier: DOID:9091
Synonyms: rapid eye movement sleep behavior disorder; Rapid eye movement sleep behaviour disorder; REM Behavior Disorder; REM behavior disorders; REM sleep behaviour disorder
Parent terms: is a REM Sleep Parasomnias
